# regulation of peptide hormone secretion (GO:0090276)

Organism: Rattus norvegicus
Source: miEAA, GO Annotations indirect mature

microRNAs (6):
rno-miR-181a-5p, rno-miR-34a-5p, rno-miR-30c-5p, rno-miR-30b-5p, rno-let-7d-3p, rno-miR-30a-5p
